CXXC1 (Homo sapiens): relations recorded in MSigDB transcription factor motif sets

CXXC1 has its expression controlled by E2F1; ELK1.